GO term: positive regulation of feeding behavior
Species: Rattus norvegicus
Database: Gene Ontology annotations
Description: Any process that activates or increases the frequency, rate or extent of feeding behavior.
Identifier: GO:2000253
Synonyms: positive regulation of behavioral response to food; positive regulation of behavioural response to food; positive regulation of feeding behaviour
Parent terms: is a positive regulation of behavior; is a regulation of feeding behavior
Regulates: positively regulates feeding behavior
Child terms with annotated genes: positive regulation of eating behavior (7)
Aspect: biological process
Evidence codes: IBA biological aspect of ancestor; IDA direct assay; IMP mutant phenotype; ISO sequence orthology; ISS sequence or structural similarity

Genes annotated directly (7):
- Agrp (agouti related neuropeptide): involved in, IMP PMID:20551287; IDA PMID:21527895; IBA
- Cfap20 (cilia and flagella associated protein 20): involved in, ISS; ISO
- Drd1 (dopamine receptor D1): involved in, IMP PMID:11705777
- Ghrl (ghrelin and obestatin prepropeptide): involved in, IDA PMID:17033095
- Mc1r (melanocortin 1 receptor): involved in, IMP PMID:16257393
- Nr4a3 (nuclear receptor subfamily 4, group A, member 3): involved in, ISS; ISO
- Sgip1 (SH3GL interacting endocytic adaptor 1): involved in, IMP PMID:15919751

Further genes annotated to more specific terms (5):
Ghsr Mtor Npy Opn3 Oprk1
